Organism: Danio rerio
Source: ZFIN single-gene phenotypes, by affected structure or process
Aspect: biological process

Genes whose perturbation gives this phenotype (1):
- glra4a (glycine receptor, alpha 4a): (disrupted) WT + MO1-glra4a ZDB-PUB-060616-43

Phenotype: cellular response to mechanical stimulus
Any process that results in a change in state or activity of a cell (in terms of movement, secretion, enzyme production, gene expression, etc.) as a result of a mechanical stimulus.
Identifier: GO:0071260
Synonyms: cellular mechanical stimulus response
Parent terms: is a response to mechanical stimulus; is a cellular response to abiotic stimulus; is a cellular response to external stimulus
